Organism: Homo sapiens
Source: CellMarker 2.0
Tissue: Limbal epithelium
Condition: normal

Marker genes (5):
- ALCAM (activated leukocyte cell adhesion molecule): reported as CD166; experiment (PMID 23056608)
- CDH5 (cadherin 5): reported as CD144; experiment (PMID 23056608)
- CXCR4 (C-X-C motif chemokine receptor 4): experiment (PMID 23056608)
- KIT (KIT proto-oncogene, receptor tyrosine kinase): reported as CD117; experiment (PMID 23056608)
- MCAM (melanoma cell adhesion molecule): reported as CD146; experiment (PMID 23056608)

Cell type: Limbal epithelial stem cell, Limbal epithelium
Cell Ontology: CL:0000034
Papers: Cultivation and characterization of cornea limbal epithelial stem cells on lens capsule in animal material-free medium. PloS one 2012 (PMID 23056608)
